Organism: Mus musculus
Source: miEAA, miRTarBase mature

microRNAs (16):
- mmu-miR-466i-5p
- mmu-miR-467f
- mmu-miR-669p-5p
- mmu-miR-466n-5p
- mmu-miR-669l-5p
- mmu-miR-466k
- mmu-miR-362-3p
- mmu-miR-669a-5p
- mmu-miR-669f-3p
- mmu-miR-669f-5p
- mmu-miR-376c-3p
- mmu-miR-329-3p
- mmu-miR-466l-5p
- mmu-miR-466i-3p
- mmu-miR-466f-3p
- mmu-miR-466d-5p

microRNA set: Ehhadh
